bone remodeling disease
Rattus norvegicus, Rat Genome Database disease ontology annotations

A bone disease that results in formation or resorption abnormalities located in bone.

Identifier: DOID:0080005
Parent terms: is a bone disease
Child terms with annotated genes: kyphomelic dysplasia (1); bone resorption disease (203); fibrous dysplasia (1); osteomalacia (5); rickets (33); hyperostosis (46); osteosclerosis (52); Bent Bone Dysplasia Syndrome (3)
Further genes annotated only to more specific terms: 304
Evidence codes: ISS sequence or structural similarity

Genes annotated directly (1):
- Idh2 (isocitrate dehydrogenase (NADP(+)) 2): ISS from MouseDO
